hsa-miR-520a-5p
Homo sapiens, Harmonizome dataset TargetScan Predicted Conserved microRNA Targets

Link: http://www.targetscan.org/cgi-bin/targetscan/vert_70/targetscan.cgi?mirg=hsa-miR-520a-5p
Set type: microRNA
Association: target gene-microRNA associations predicted using conserved miRNA seed sequences
Measurement: association by computational motif search

Genes (502):
USP5, ANKZF1, INTS13, PCYOX1, YTHDF3, SON, EPHA2, ATRNL1, RHOU, CLTB, NUP58, ATP6V1H, CLCN5, TLR7, HOXD10, GABRA4, LTN1, DIRAS2, MAP3K13, AKR1D1, MDGA2, SCRN2, KALRN, NAB1, RGS4,
MICOS10, INPP5K, REPIN1, SMARCA1, ASRGL1, PPP1CC, FAM171A1, KRT34, CTNNAL1, TNFRSF11A, TRIM33, NME6, DCAF8, KLB, MCM10, ARAF, ARF3, VPS33A, KCNC4, MEIS2, TMEM39A, TOX, TMPO, VPS54, PLXND1,
MPLKIP, FZD9, POLR2L, CDH3, SEC22A, STEAP3, ALOXE3, KNCN, DDTL, LINC01600, ANXA11, HOXA5, KCNJ8, SLC15A1, MOBP, RAPGEFL1, PAPSS2, HLA-DRA, KCNJ14, ASIC2, HMOX1, SHANK2, GMEB1, KLF13, DCP1A,
PTPN3, ATRN, GPCPD1, RASL11B, ELOVL7, LPAR5, ACVR2B, RNF44, ADAP1, SORBS3, EOLA1, EARS2, THY1, IGF1R, CELF1, MXD1, EEIG2, CTDSPL, SAR1A, TSPAN2, PIK3R1, ATG101, LRRC73, SP8, TMEM119,
TNNI1, DPYSL3, CYTH1, SLC22A23, TAB3, PBX2, CALM2, PFKFB2, RPUSD3, RB1, SUFU, ABHD2, AK2, PHF13, GNB5, KCTD11, TNPO2, CD300A, PPP1R3F, BCL2L2-PABPN1, MMP25, EFS, RANBP10, BEND4, ZNRF2,
KIF13B, RPGRIP1L, PABPN1, FNBP1, WIPF2, MAPKAP1, TMLHE, VWA3A, PSMC3IP, SLC25A13, ABCG4, GFRA2, TJAP1, TCEAL8, SMC1A, ISM1, FAM53C, HCAR2, SF3A1, PIP4K2C, GCLC, MINDY2, PPP4R3A, SELENON, CRYBG1,
AFG1L, ITGA11, LRP8, BSN, TCF7L1, NTRK3, NOTCH2, STX3, FBXW11, ORC2, MARK2, ELOVL6, TIGAR, ALPL, WNT3, TMOD3, ETV5, NSD1, PRKCE, SOX12, HDAC7, TENM4, CDCP1, CLSPN, UBASH3B,
SCML4, ZMAT1, CSNK1G3, IKZF4, DCHS1, RNF216, NKRF, ARHGEF3, VCP, CD28, PFN2, CA12, ADCY1, YWHAZ, PPP2R5E, CENPO, HOXB6, TMCC2, NXN, BMPER, SNX30, CDH20, GDI2, MRPS11, PCDH19,
MSR1, SH2D4B, TAF4B, NAA15, PODN, PIAS4, GPSM3, ZFHX4, SLCO2B1, RBM15, PAFAH1B1, SLC38A7, CNNM1, LHX8, QRSL1, NXT1, MCU, TNRC6C, LASP1, RGS6, HMGA1, TCEA2, SNX27, TCF20, CDK13,
SRGAP1, SRGAP2, SAMD5, APLN, ORMDL3, DLG3, MID2, DHRS11, VAT1, SPOCK1, RBFOX2, C2orf68, P3H4, STX2, SLC22A15, SEPHS2, HPCAL4, WNT6, HSDL2, PPP3R1, ESRRB, PTP4A2, KCNH4, CPLX3, ILRUN,
NLGN3, SNX7, UTP15, NSFL1C, GNL3L, TCAF1, NOX4, CNTD1, MAK, PXMP4, OTUD6B, TPM3, ZFP91, STK40, SERPINA5, COL6A2, COL9A2, MOB3B, RTKN, NBEA, PVALB, DEDD, DRP2, CCDC88C, SATB2,
PRRT4, PHF21A, PLAAT5, PPP1R9B, FAR1, FKBP5, WNT7A, ZXDC, HIPK2, UBR7, RNF220, SYT11, BAG1, UBAP2L, STK4, SEMA6B, PADI1, XRCC5, PGF, FXR1, ADCY2, APC, CHFR, FBXO28, SFR1,
THSD7A, ICMT, PDPN, AK5, DIP2B, NPTX1, WNT4, MRAS, SLC25A12, KIF11, NEK8, KCNK10, SECISBP2, CNBP, TSC22D3, PPP2R3A, SINHCAF, NUMA1, LHX6, DCANP1, LENG9, SETD7, EHF, USP8, ELAVL1,
EEF1AKMT2, ISX, MEX3A, RPRD1B, RHO, PIGK, IL12B, IL18R1, KPNA1, SMARCA5, RTKN2, CD36, NOVA1, UBE2N, STIM2, SLC30A7, PSMD9, LRRC18, MAP3K20, CFAP44, TACC1, OSBP, EIF6, GALNT16, QKI,
JRKL, PDE1B, ANKRD23, FBXO46, DHODH, SARM1, ZBED4, EIF3B, VSIR, ZNF24, CNOT2, THBD, MID1, PPIF, RAB37, CUX1, RNF185, URM1, SLC30A4, MYO10, GSG1, SLC25A53, RPH3AL, RASL10B, PTCH1,
KPNA6, GPR55, SCN3B, UNC119B, ATXN7L1, CCDC71L, ATP1B4, DENND1B, MNX1, CABP7, SPRY4, MPP2, DCLK2, SMIM10, TRARG1, MXRA7, HAUS2, NEUROD4, MTCL2, PGAP1, CREBZF, BCL6B, IRS1, ARHGEF37, ARHGEF12,
ZBTB46, DDX52, CELF2, LFNG, CACNA1B, RAP1GAP2, WIZ, GXYLT1, CAMK2G, QSER1, ZER1, PARP16, PAPPA, PUM2, RBM12, TIA1, PDP2, CHST15, PTPRB, SORL1, TFDP2, TBX15, TTPAL, AAK1, POGZ,
SDC1, LARP1, OPRK1, MBTD1, GCLM, FAM124A, PAFAH2, NCOR2, RAB11FIP1, EEIG1, POU2F2, MINAR1, S1PR3, RHBDD1, TPCN1, TNRC6B, ST8SIA1, CACNG4, CRKL, MCC, NFYA, LHFPL4, OTUD4, GNB2, AEBP2,
GNAI3, DTX4, GIPC3, PAG1, ZCCHC24, C22orf46P, FZD4, BACH2, PDK3, TBC1D30, SLC35E4, CNNM3, CHTF8, LPP, SMG5, RAB22A, NHERF2, USP13, NUCKS1, ANKRD33B, UBE2Q1, AGFG2, USP2, PHLDA1, HNRNPA3,
ZKSCAN2, RNF169, YIPF6, HIF1AN, ARHGAP26, GATC, ABL2, BMF, EXPH5, RUNX1T1, KIAA1549L, RRP7A, MAPK1, CNOT6L, BDNF, VPS53, HEG1, GATAD2B, SH3TC2, ORAI2, BCL11B, MBD2, GDF11, CAMK2A, MIDEAS,
GRIK3, WASF2
